Organism: Danio rerio
Source: ZFIN single-gene phenotypes, by affected structure or process
Aspect: zebrafish anatomy

Genes whose perturbation gives this phenotype (2):
- nkx3-2 (NK3 homeobox 2): (absence of anatomical entity) nkx3-2<uu2803/uu2803>; ba2Tg (AB) ZDB-PUB-210820-6
- fgfr3 (fibroblast growth factor receptor 3): (morphology) fgfr3<zf3388/zf3388> (AB) ZDB-PUB-200710-20; (poorly ossified) fgfr3<zf3388/zf3388> (AB) ZDB-PUB-200710-20; (poorly ossified) fgfr3<zf3389/zf3389> (AB) ZDB-PUB-200710-20; 1 more

Phenotype: claustrum bone
Bone that is bilaterally paired endochondral bone with extensions of membrane bone forming part of a dorsolateral protective wall around the neural canal between the back of the skull and the beginning of the neural arch series. The first Weberian ossicle. Most recently, de Pinna and Grande (2003) have proposed the claustrum is homologous to the accessory neural arch of lower teleosts.
Identifier: ZFA:0001592
Parent terms: is a Weberian ossicle; is a endochondral bone; is a membrane bone
